Organism: Homo sapiens
Source: ChEA3 tissue library, prostate
Content: genes co-expressed with the factor in samples of this tissue

Co-expressed genes (300):
BNIP3P11, WBP1LP2, PCDHB7, RP11-116B13.1, ARPP21, LRIT3, TRIM10, TRBV19, NCF1C, NAT8, AL672296.1, TSPO2, LY6G6F, TRBV6-5, ABC7-481722F1.1, ITLN1, NCR3, TREML1, MUC22, TRIM15, CTC-224D3.1, DEFA8P, TREML4, SPTA1, GIMAP1-GIMAP5,
PAQR9, RHAG, YBX1P4, HK3, LTA, SOFU1, SMCO1, NCF1B, AC008268.2, GYPA, PCARE, RP11-652G5.2, RP11-218E15.1, ACTBP8, KCTD8, DUSP26, THEMIS, CICP3, RPL21P44, ANK1, PRRT4, HSPA8P15, CLCN1, DMTN, RP11-365F18.1,
TREML3P, APOBEC2, HS3ST5, RP11-532F6.2, KCNH7, RP3-347M6.1, CETN4P, FAM162B, DGAT2L7P, AC096582.9, TRIM60P17, PRKAG3, ANKRD23, OR5K2, MYL3, AIRE, NOX3, CASQ1, AF224669.3, NCF1, PPP1R3A, BP-2171C21.5, LINC03043, RTP2, RP11-541H12.1,
BTNL2, ARMH2, TNNC1, VGLL2, HJV, RP11-766F14.2, PPDPFL, RP4-756H11.5, ACTA1, OR6N1, MYL1, ZSWIM2, ASB10, RP11-89M20.1, CTD-2367A17.1, DCANP1, RP11-134G8.2, FERD3L, TRBV6-4, RP11-554D15.2, TRBV7-4, DEFT1P2, RP11-96A1.4, IGHVII-44-2, TRBJ2-2,
TRBJ2-2P, TRBV21-1, HIGD1AP11, KLHL41, SMYD1, MUSTN1, LMOD2, TRBV6-1, PF4V1, OR10AC1, TRBV4-3, AKR1D1P1, LHX8, TRBJ2-6, AF228730.8, TRBV6-6, RP1-229K20.5, XIRP2, TMEM244, HSPB3, RP11-513O17.1, MYOZ2, RP11-210H10__A.1, TRBV7-3, TBXT,
ALG1L13P, KLHL40, OR6K4P, RP11-114M5.3, GAPDHP42, PPBP, TRBV4-1, KRT8P13, TINAG, TNNI1, MTCO2P33, SLC35D3, TRBV11-1, RP11-451G4.2, RPL32P9, GS1-388B5.1, TREM1, TRBV5-1, PTCRA, AC008427.2, MYOM2, CLEC2L, AC073850.6, CCL26, AC018735.1,
CACNA1S, MIX23P1, GSTA6P, PPP1R17, RP11-402J7.2, RP3-391O22.1, TRBV3-1, PF4, AC080125.1, SPEM1, GLULP5, RP11-815N9.2, MYOT, TRDN, TACR3, HAUS1P1, CTD-2186M15.1, LTB, ABHD17AP3, LINC00265-2P, MED28P8, CHRNA6, AC103563.3, AL121578.7, FBXO40,
CD200R1L, DOK3, HLA-DRB9, C6orf58, LST1, TRBV29-1, CAV3, CNN2P9, TXLNB, PAX3, TRBV30, PXT1, HNRNPA1P21, MEOX2, RPS26P3, RP1-199J3.5, TNFRSF10C, AK3P3, UGT3A2, YIPF7, RP11-611L7.2, IP6K3, AC008592.3, DCDC2C, RP11-1081K18.1,
MYOC, CA10, TRIM54, RP11-329A14.1, NT5DC4, CCR8, AC055733.1, KRT17P4, KLHL31, SPHAR, TAFA1, LRRC53, HOMER2P1, GPSM3, TMOD4, H4C12, GYPC, TRIM55, CKMT2, CYP4F32P, GCA, ACTN2, RP11-59O2.1, RP5-966M1.4, AC019206.1,
HMGCLL1, OPN1SW, TPT1P5, TMEM151B, TMCC2, WI2-1896O14.1, RP11-570J4.1, CAMP, CALCR, MGAM, FABP3, RPSAP15, BHLHE22, OTOF, RP11-379K17.5, RP11-570J4.2, RP11-460N20.7, MRPL48P1, HHATL, RP11-528A10.1, AB019438.66, RP1-131F15.2, INTS4P2, DOK2, MICD,
GPR15, TIMP4, CXCR1, CLEC5A, GPR25, YWHAEP5, MYOZ3, CXCR2, TAGAP, RP11-252I14.2, RAB44, GHRH, KLF14, TRBV20-1, RNF133, PROK2, XXBAC-BPGBPG24O18.1, NME8, CRYGN, VNN2, SOWAHD, EIF4EBP1P1, P2RY13, IGHV3-47, CD36,
RP11-344E13.1, STX11, MTLN, LEP, IL4, RP1-302G2.5, SPHKAP, GTF2IP8, RP11-427P5.3, RP4-814D15.2, ZNF815P, ASB5, GUCA1B, LRRC3B, RP3-525L6.2, LY6G6D, ATP6V1G2, FRMD1, CLEC3B, LMX1A, APOM, CRIP3, XIRP1, MEIKIN, IGHV7-40

Transcription factor: PAX7 (paired box 7)
